# notochord morphogenesis

Organism: Rattus norvegicus
Source: Gene Ontology annotations
Aspect: biological process
Evidence codes: ISO sequence orthology

The process in which the anatomical structures of the notochord are generated and organized. The notochord is a mesoderm-derived structure located ventral of the developing nerve cord. In vertebrates, the notochord serves as a core around which other mesodermal cells form the vertebrae. In the most primitive chordates, which lack vertebrae, the notochord persists as a substitute for a vertebral column.

Genes annotated directly (1):
- Ppp1r35 (protein phosphatase 1, regulatory subunit 35): involved in, ISO

Genes annotated directly: acts upstream of or within, ISO (6):
Epha2, Kdm6a, Nckap1, Nog, Wnt11, Wnt5a

Further genes annotated to more specific terms (5):
Crb2, Efna1, Gli1, Gli2, Tbxt

Identifier: GO:0048570
Parent terms: is a embryonic organ morphogenesis; part of notochord development
Child terms with annotated genes: notochord formation (4); notochord regression (2)
